# Failure To Thrive In Infant

Organism: Homo sapiens
Source: Harmonizome dataset DisGeNET Gene-Disease Associations
Set type: disease
Association: gene-disease associations curated from genetic association studies
Measurement: genetic association by data aggregation from genome-wide association and other genetic association studies

Genes (77):
- ACAD8 (acyl-CoA dehydrogenase family member 8)
- ACADS (acyl-CoA dehydrogenase short chain)
- ALDOB (aldolase, fructose-bisphosphate B)
- APOB (apolipoprotein B)
- ASXL1 (ASXL transcriptional regulator 1)
- ASXL3 (ASXL transcriptional regulator 3)
- C5 (complement C5)
- CD19 (CD19 molecule)
- CFTR (CF transmembrane conductance regulator)
- CIT (citron rho-interacting serine/threonine kinase)
- CSF2 (colony stimulating factor 2)
- CSF3 (colony stimulating factor 3)
- CYP11A1 (cytochrome P450 family 11 subfamily A member 1)
- CYP11B2 (cytochrome P450 family 11 subfamily B member 2)
- DGAT1 (diacylglycerol O-acyltransferase 1)
- DGUOK (deoxyguanosine kinase)
- EEF1A2 (eukaryotic translation elongation factor 1 alpha 2)
- EIF2B2 (eukaryotic translation initiation factor 2B subunit beta)
- FBXL4 (F-box and leucine rich repeat protein 4)
- FCGR2B (Fc gamma receptor IIb)
- FH (fumarate hydratase)
- FOXP3 (forkhead box P3)
- G6PC1 (glucose-6-phosphatase catalytic subunit 1)
- G6PC3 (glucose-6-phosphatase catalytic subunit 3)
- GDF15 (growth differentiation factor 15)
- GH1 (growth hormone 1)
- GLI1 (GLI family zinc finger 1)
- HIP1 (huntingtin interacting protein 1)
- HRAS (HRas proto-oncogene, GTPase)
- HSD17B8 (hydroxysteroid 17-beta dehydrogenase 8)
- IGF1 (insulin like growth factor 1)
- IGFALS (insulin like growth factor binding protein acid labile subunit)
- IL7 (interleukin 7)
- KCNJ1 (potassium inwardly rectifying channel subfamily J member 1)
- KRT6A (keratin 6A)
- LAMA2 (laminin subunit alpha 2)
- LAMC2 (laminin subunit gamma 2)
- LEMD3 (LEM domain containing 3)
- MBTPS2 (membrane bound transcription factor peptidase, site 2)
- MC3R (melanocortin 3 receptor)
- MC4R (melanocortin 4 receptor)
- MKRN3 (makorin ring finger protein 3)
- MPV17 (mitochondrial inner membrane protein MPV17)
- MRC1 (mannose receptor C-type 1)
- MRGPRF (MAS related GPR family member F)
- MTO1 (mitochondrial tRNA translation optimization 1)
- NLRP12 (NLR family pyrin domain containing 12)
- NR3C2 (nuclear receptor subfamily 3 group C member 2)
- NR4A1 (nuclear receptor subfamily 4 group A member 1)
- NSD2 (nuclear receptor binding SET domain protein 2)
- PAFAH1B1 (platelet activating factor acetylhydrolase 1b regulatory subunit 1)
- PAX7 (paired box 7)
- PLOD1 (procollagen-lysine,2-oxoglutarate 5-dioxygenase 1)
- POFUT1 (protein O-fucosyltransferase 1)
- PYCR2 (pyrroline-5-carboxylate reductase 2)
- PYY (peptide YY)
- RAG1 (recombination activating 1)
- RAG2 (recombination activating 2)
- RBFOX2 (RNA binding fox-1 homolog 2)
- RNF2 (ring finger protein 2)
- SAR1B (secretion associated Ras related GTPase 1B)
- SCNN1G (sodium channel epithelial 1 subunit gamma)
- SLC12A1 (solute carrier family 12 member 1)
- SLC2A2 (solute carrier family 2 member 2)
- SLC35A2 (solute carrier family 35 member A2)
- SLC4A1 (solute carrier family 4 member 1 (Diego blood group))
- SLC5A1 (solute carrier family 5 member 1)
- SPINK5 (serine peptidase inhibitor Kazal type 5)
- SPINT2 (serine peptidase inhibitor, Kunitz type 2)
- STXBP2 (syntaxin binding protein 2)
- SURF1 (SURF1 cytochrome c oxidase assembly factor)
- TRMT10A (tRNA methyltransferase 10A)
- TSHR (thyroid stimulating hormone receptor)
- TTC19 (tetratricopeptide repeat domain 19)
- UBA5 (ubiquitin like modifier activating enzyme 5)
- VARS2 (valyl-tRNA synthetase 2, mitochondrial)
- WAS (WASP actin nucleation promoting factor)

Link: https://www.disgenet.org/browser/0/1/0/C3887638
